Gene set: Receptor complex
Species: Homo sapiens
Database: Enrichr library Jensen COMPARTMENTS
Set type: proteins located in a subcellular compartment
Resource: http://compartments.jensenlab.org/

Genes (302):
RET, CHRNA9, STXBP5, TAOK2, LRP1B, SYK, BMPR1B, NRP1, PIGR, SHISA7, IL10RB, LRP6, GABRA4, CD8B, ACVR1, PLXNB2, CHRNB1, LRP5, GPR37, ITGAV, LOXL4, ITPR2, GRID2, CPT1C, CR1L,
GRM1, ITGA5, CD3D, ITGA2, LRP2, CD79B, OLFM3, CR2, NT5DC3, FGFR1, GRIA3, ITGA6, LRP1, CACNG2, IMPG2, GRIA2, CD79A, NPR1, HFE, PTPRN2, GABRE, GABBR2, ITGB6, CHRND, FLT1,
GABRG3, CSF2RB, CHRNA10, HSPD1, GABRB2, CD4, TLR6, ACVR1C, CD40, GPR101, TRPC1, NPNT, TGFBR1, CHUK, PTPRB, CNTFR, GRIA1, BMPR1A, P2RX2, B2M, NTRK2, NOTCH1, LIFR, SHISA8, OSMR,
ABCG8, DLG4, IFNL1, PLXDC1, ACVR2A, ADRA2A, ABCG5, HJV, IGF1R, AIP, ITGB7, LDLR, LY96, ITGA11, LRP5L, GABRQ, ADCYAP1R1, HTRA2, GABRB3, TAS1R2, GPR160, NTRK3, TLR2, ITGAE, CHRNB4,
GRIN3B, GABRA2, PLXNA3, ITGA9, ITGA2B, TRAF6, CHRNB3, GRIK5, ITGB3, TSHR, BIRC2, DIABLO, GPR63, RAMP3, CD14, VIPR1, GPR20, IRAK1, CD3G, KLRC1, CHRNA7, LRP8, TLR1, LEPR, SHISA6,
IKBKB, PLXNC1, CHRNB2, P2RX3, HTR3A, MTNR1A, TGFBR3, GPR84, GPR62, GABRA3, IL12RB1, GPR119, IL6R, PTPRA, TLR4, CHRNE, KLRD1, IL23R, CHRNA1, PTK2B, TRAF3, ITGAX, GRIN2B, GRIA4, RNMT,
GRIN1, IL13RA1, PEX5L, PLXNA4, AHR, ITGA10, SMAD3, NR1H3, OLR1, NOTCH2, ITGA8, SKAP1, MUSK, CHRNA3, PLXNB3, GRIN2A, OLFM2, IL6ST, GABRG1, EGF, RNF31, DLG3, ITGB5, CNIH3, GABRR2,
RAMP1, CD247, PLXNA2, GABRD, CHRNA5, GRIK2, KCTD8, TNFRSF1A, EGFR, RXRA, PTH1R, IRS1, PLXNB1, NTRK1, IFNLR1, INSRR, CD74, PLA2R1, NOTCH3, ITGB4, VWC2L, GRIN2C, SHISA9, PTPN6, VLDLR,
ITGB8, ITGA7, APP, VDR, ITGA4, CD44, ITGA1, GABRA6, CACNG8, KCTD16, MTTP, DDR1, CACNG4, CHRNA4, IL4R, BMP2, KCNK1, CD200R1, NR3C2, TOLLIP, CNGB1, ITGA3, ERBB3, VWC2, LYN,
PLXND1, ACVR2B, CAPRIN2, GABRR3, TGFBR2, FLT4, SHANK1, CACNG7, CD8A, ADRB2, TRAF2, CHRNA2, NLGN1, ITPR3, GRIN2D, GABBR1, CACNG5, ITGB1, INSR, TRAT1, SDCBP, ITGB2, TRADD, ITLN1, CHRNA6,
GPRC5C, ENG, GRIN3A, ROR1, GPR61, TFR2, TAS1R3, IL6, ERBB2, TRPV3, FCRL5, PORCN, GHR, TSPAN32, MCOLN1, ADGRV1, GABRA5, GABRB1, CNIH2, EPS8, NRP2, RIPK1, ADRB3, ITGAL, CHRNG,
ACVR1B, APBB1IP, GABRR1, TF, RAMP2, ABHD12, PKD2L1, TFRC, ITGAM, KLRC2, TM7SF2, ZAP70, GPR37L1, SACM1L, ITGAD, GABRG2, TRAF5, SLITRK5, GRIK4, ERBB4, GABRA1, ABHD6, GRM7, CD3E, CACNG3,
PLXNA1, HTR3B
